Curated Gene Ontology annotations of one organism
Evidence codes: ISS sequence or structural similarity

G2/M transition of mitotic cell cycle (biological process, GO:0000086)
- cdk1 (Cyclin-dependent kinase 1): involved in, ISS

nucleus (cellular component, GO:0005634)
- cdk1: located in, ISS

RNA polymerase II CTD heptapeptide repeat kinase activity (molecular function, GO:0008353)
- cdk1: enables, ISS

cyclin-dependent protein serine/threonine kinase activity (molecular function, GO:0004693)
- cdk1: enables, ISS

protein serine kinase activity (molecular function, GO:0106310)
- cdk1: enables, ISS

Organism: Oryzias luzonensis
